microRNA set: ASCC2
Species: Homo sapiens
Database: miEAA, miRTarBase mature

microRNAs (4):
- hsa-miR-124-3p
- hsa-miR-484
- hsa-miR-26a-5p
- hsa-miR-320a-3p
